microRNA set: motor neuron apoptotic process (GO:0097049)
Species: Homo sapiens
Database: miEAA, GO Annotations indirect mature

microRNAs (16):
- hsa-miR-106a-5p
- hsa-miR-196b-5p
- hsa-miR-146a-5p
- hsa-miR-92a-2-5p
- hsa-miR-19a-3p
- hsa-miR-18a-5p
- hsa-miR-19b-3p
- hsa-miR-92a-1-5p
- hsa-miR-504-5p
- hsa-miR-98-5p
- hsa-miR-133b
- hsa-miR-106b-5p
- hsa-miR-320a-3p
- hsa-miR-21-5p
- hsa-miR-17-5p
- hsa-miR-23a-3p
